# Mesothelial cells, Adipose

Organism: Mus musculus
Source: singleCellBase
Tissue: Adipose

Markers, PMID 30265241 (13):
- Adipoq (adiponectin, C1Q and collagen domain containing)
- Adrb3 (adrenergic receptor, beta 3)
- Ca3 (carbonic anhydrase 3)
- Cd36 (CD36 molecule)
- Cebpa (CCAAT/enhancer binding protein alpha)
- Fabp5 (fatty acid binding protein 5, epidermal)
- Krt14 (keratin 14)
- Krt8 (keratin 8)
- Msln (mesothelin)
- Plin1 (perilipin 1)
- Pparg (peroxisome proliferator activated receptor gamma)
- Retn (resistin)
- Upk3b (uroplakin 3B)

Subtypes: Committed preadipocytes
Papers: Identification of functionally distinct fibro-inflammatory and adipogenic stromal subpopulations in visceral adipose tissue of adult Mouse
